Staphylococcus epidermidis: curated Gene Ontology annotations
Source: UniProt-GOA
Evidence codes: IDA direct assay; ISS sequence or structural similarity

cytoplasm (cellular component, GO:0005737)
- thyA (Thymidylate synthase): located in, ISS

fibronectin binding (molecular function, GO:0001968)
- argF (Ornithine carbamoyltransferase): enables, IDA PMID:10569792

ornithine carbamoyltransferase activity (molecular function, GO:0004585)
- argF: enables, IDA PMID:10569792

thymidylate synthase activity (molecular function, GO:0004799)
- thyA: enables, ISS
